Organism: Homo sapiens
Source: miEAA, GO Annotations indirect mature

microRNAs (254):
hsa-miR-520g-3p, hsa-miR-6848-5p, hsa-miR-3184-5p, hsa-miR-329-3p, hsa-miR-3616-5p, hsa-miR-324-3p, hsa-miR-6785-5p, hsa-miR-1277-5p, hsa-miR-4481, hsa-miR-186-3p, hsa-miR-4270, hsa-miR-544b, hsa-miR-30a-5p, hsa-miR-6789-5p, hsa-miR-105-5p, hsa-miR-3074-5p, hsa-miR-200b-3p, hsa-miR-615-3p, hsa-miR-4295, hsa-miR-378a-5p, hsa-miR-3155b, hsa-miR-4726-3p, hsa-miR-129-5p, hsa-miR-6839-5p, hsa-miR-484,
hsa-miR-185-3p, hsa-miR-6771-3p, hsa-miR-124-3p, hsa-miR-4697-5p, hsa-miR-519a-3p, hsa-miR-642a-3p, hsa-miR-30e-5p, hsa-miR-4483, hsa-miR-6783-5p, hsa-miR-5693, hsa-miR-4691-5p, hsa-miR-93-5p, hsa-miR-6890-3p, hsa-miR-3681-3p, hsa-miR-6825-5p, hsa-miR-6749-3p, hsa-miR-198, hsa-miR-454-3p, hsa-miR-4441, hsa-miR-3609, hsa-miR-4495, hsa-miR-34a-5p, hsa-miR-6805-5p, hsa-miR-6807-5p, hsa-miR-4729,
hsa-miR-1237-5p, hsa-miR-185-5p, hsa-miR-6727-3p, hsa-miR-640, hsa-miR-200c-3p, hsa-miR-301a-3p, hsa-miR-454-5p, hsa-miR-7977, hsa-let-7b-5p, hsa-miR-8054, hsa-miR-190a-3p, hsa-miR-7152-5p, hsa-miR-4667-3p, hsa-miR-100-5p, hsa-miR-548av-5p, hsa-miR-4728-5p, hsa-miR-608, hsa-miR-1238-5p, hsa-miR-520h, hsa-miR-3157-5p, hsa-miR-3127-3p, hsa-miR-8079, hsa-miR-27a-5p, hsa-miR-3924, hsa-miR-223-5p,
hsa-miR-193b-3p, hsa-miR-3652, hsa-miR-4534, hsa-miR-331-5p, hsa-miR-4755-3p, hsa-miR-6514-5p, hsa-miR-3146, hsa-miR-4658, hsa-miR-96-5p, hsa-miR-6734-5p, hsa-miR-186-5p, hsa-miR-128-3p, hsa-miR-1260b, hsa-miR-3666, hsa-miR-183-5p, hsa-miR-4694-3p, hsa-miR-2909, hsa-miR-4745-5p, hsa-miR-30d-5p, hsa-miR-3198, hsa-miR-150-5p, hsa-miR-6790-5p, hsa-miR-3157-3p, hsa-miR-6760-5p, hsa-miR-6792-3p,
hsa-miR-519c-3p, hsa-miR-192-5p, hsa-miR-2116-3p, hsa-miR-877-3p, hsa-miR-4324, hsa-miR-2114-3p, hsa-miR-425-5p, hsa-miR-1245b-5p, hsa-miR-1226-5p, hsa-miR-642b-3p, hsa-miR-4430, hsa-miR-6754-5p, hsa-miR-511-3p, hsa-miR-4698, hsa-miR-4309, hsa-miR-16-5p, hsa-miR-6837-5p, hsa-miR-140-5p, hsa-miR-6823-3p, hsa-miR-184, hsa-miR-1470, hsa-miR-5087, hsa-miR-24-3p, hsa-miR-149-3p, hsa-miR-5703,
hsa-miR-574-5p, hsa-miR-6499-3p, hsa-miR-5009-3p, hsa-miR-183-3p, hsa-miR-301b-3p, hsa-miR-216a-3p, hsa-miR-935, hsa-miR-8055, hsa-miR-651-3p, hsa-miR-628-5p, hsa-miR-5006-5p, hsa-miR-1200, hsa-miR-6867-5p, hsa-miR-4434, hsa-miR-6762-3p, hsa-miR-548g-3p, hsa-miR-335-5p, hsa-miR-4795-5p, hsa-miR-885-5p, hsa-miR-362-3p, hsa-miR-6833-3p, hsa-miR-4756-3p, hsa-miR-6824-5p, hsa-miR-4278, hsa-miR-1283,
hsa-miR-4766-5p, hsa-miR-122-5p, hsa-miR-6738-5p, hsa-miR-597-5p, hsa-miR-3142, hsa-miR-8082, hsa-miR-3927-5p, hsa-miR-6719-3p, hsa-miR-6764-5p, hsa-miR-3155a, hsa-miR-4722-3p, hsa-miR-130a-3p, hsa-miR-215-5p, hsa-miR-6883-5p, hsa-miR-8062, hsa-miR-504-3p, hsa-miR-519b-3p, hsa-miR-450a-5p, hsa-miR-4251, hsa-miR-5088-3p, hsa-miR-99a-5p, hsa-miR-4293, hsa-miR-7113-5p, hsa-miR-4685-5p, hsa-miR-8084,
hsa-miR-6124, hsa-miR-27a-3p, hsa-miR-92a-3p, hsa-miR-6846-5p, hsa-miR-26b-5p, hsa-miR-1237-3p, hsa-miR-1245a, hsa-miR-6800-3p, hsa-miR-6756-3p, hsa-miR-4294, hsa-miR-6734-3p, hsa-miR-135a-3p, hsa-miR-4452, hsa-miR-6809-3p, hsa-miR-6770-5p, hsa-miR-874-3p, hsa-miR-548ah-5p, hsa-miR-4695-3p, hsa-miR-4753-3p, hsa-miR-3922-5p, hsa-miR-802, hsa-miR-1178-5p, hsa-miR-1253, hsa-miR-4768-5p, hsa-miR-1289,
hsa-miR-423-5p, hsa-miR-1229-3p, hsa-miR-5698, hsa-miR-1197, hsa-miR-130b-5p, hsa-miR-6845-3p, hsa-miR-1183, hsa-miR-429, hsa-miR-4651, hsa-miR-18b-3p, hsa-miR-410-3p, hsa-miR-5696, hsa-miR-5011-5p, hsa-miR-610, hsa-miR-5092, hsa-miR-4469, hsa-miR-573, hsa-miR-130b-3p, hsa-miR-4488, hsa-miR-324-5p, hsa-miR-6829-5p, hsa-miR-3667-3p, hsa-miR-409-3p, hsa-miR-548k, hsa-miR-3135b,
hsa-miR-30b-5p, hsa-miR-27b-3p, hsa-miR-6878-5p, hsa-miR-6834-5p, hsa-miR-143-5p, hsa-miR-4765, hsa-miR-30c-5p, hsa-miR-1293, hsa-miR-6840-3p, hsa-miR-3973, hsa-miR-1914-3p, hsa-miR-4758-5p, hsa-miR-361-5p, hsa-miR-17-5p, hsa-miR-205-3p, hsa-miR-378j, hsa-miR-548n, hsa-miR-548av-3p, hsa-miR-4516, hsa-miR-6812-3p, hsa-miR-7853-5p, hsa-miR-155-5p, hsa-miR-1915-3p, hsa-miR-5580-3p, hsa-miR-654-3p,
hsa-miR-5194, hsa-miR-6782-5p, hsa-miR-8485, hsa-miR-4678

microRNA set: endonuclease activity (GO:0004519)
